Hypospadias, Hypertelorism, Upper Lid Coloboma, and Mixed-Type Hearing Loss
Homo sapiens, Rat Genome Database disease ontology annotations

Identifier: DOID:9005518
Parent terms: is a hypospadias; is a coloboma; is a Hearing Loss, Mixed Conductive-Sensorineural; is a Hypertelorism
Evidence codes: IAGP association of genotype and phenotype

Genes annotated directly (1):
- CDH11 (cadherin 11): IAGP from ClinVar PMID:25741868
